Therapeutic Target Database, clinical trial target

Drugs by highest clinical status
Discontinued in Phase 2: TM30339 (agonist); TM30338 (modulator)
Investigative: PD-4074 (agonist); [Cys-Trp-Arg-Nva-Arg-Tyr-NH2]2 (inhibitor); [125I]GR231118 (agonist); H-[Trp-Arg-Nva-Arg-Tyr]3-NH2 (inhibitor); Sub[-Trp-Arg-Nva-Arg-Tyr-NH2]2 (inhibitor); Pim[-Trp-Arg-Nva-Arg-Tyr-NH2]2 (inhibitor); Sub[-Tyr-Arg-Leu-Arg-Tyr-NH2]2 (inhibitor); H-[Trp-Arg-Nva-Arg-Tyr]2-NH2 (inhibitor); Adp[-Trp-Arg-Nva-Arg-Tyr-NH2]2 (inhibitor)

Function: Receptor for neuropeptide Y and peptide YY. The rank order of affinity of this receptor for pancreatic polypeptides is PP, PP (2-36) and [Ile-31, Gln-34] PP > [Pro-34] PYY > PYY and [Leu-31, Pro-34] NPY > NPY > PYY (3-36) and NPY (2-36) > PP (13- 36) > PP (31-36) > NPY free acid.
Class: GPCR rhodopsin
Synonyms: Pancreatic polypeptide receptor 1; PPYR1; NPY4R; NPY4-R
Gene: NPY4R
Target: Neuropeptide Y receptor type 4 (NPY4R)
